mmu-miR-1907
Mus musculus, DIANA-TarBase v9

Targets supported by HITS-CLIP (13):
- Ahcyl2 (S-adenosylhomocysteine hydrolase-like 2)
- AI661453 (expressed sequence AI661453)
- Appbp2 (amyloid beta precursor protein binding protein 2)
- Cd2ap (CD2-associated protein)
- Chst14 (carbohydrate sulfotransferase 14)
- Cryab (crystallin, alpha B)
- Hbegf (heparin-binding EGF-like growth factor)
- Id3 (inhibitor of DNA binding 3)
- Iffo2 (intermediate filament family orphan 2)
- Nelfe (negative elongation factor complex member E, Rdbp)
- Nucb1 (nucleobindin 1)
- Selenoi (selenoprotein I)
- Septin7 (septin 7)
